GO term: structural constituent of postsynaptic actin cytoskeleton
Species: Rattus norvegicus
Database: Gene Ontology annotations
Description: The action of a molecule that contributes to the structural integrity of a postsynaptic actin cytoskeleton.
Identifier: GO:0098973
Parent terms: is a structural constituent of cytoskeleton; is a structural constituent of postsynapse
Aspect: molecular function
Evidence codes: IBA biological aspect of ancestor; IDA direct assay; IEP expression pattern; IMP mutant phenotype; ISO sequence orthology

Genes annotated directly (9):
- Actb (actin, beta): enables, IBA; ISO
- Actbl2 (actin, beta-like 2): enables, IBA
- Actg1 (actin, gamma 1): enables, IDA (occurs in cerebellum) PMID:9875357; IBA
- Actg1l1 (actin, gamma 1 like 1): enables, IDA (occurs in cerebellum) PMID:9875357; IBA
- Actn2 (actinin alpha 2): enables, IDA (occurs in glutamatergic synapse; occurs in hippocampal formation) PMID:25007055; IMP (occurs in glutamatergic synapse; occurs in hippocampal formation) PMID:25007055
- Actn4 (actinin alpha 4): enables, IDA (occurs in glutamatergic synapse; occurs in cerebral cortex) PMID:25944910; IMP (occurs in glutamatergic synapse; occurs in cerebral cortex) PMID:25944910
- Camk2b (calcium/calmodulin-dependent protein kinase II beta): enables, IDA (occurs in glutamatergic synapse; occurs in hippocampal formation) PMID:17404223; IEP (occurs in glutamatergic synapse; occurs in hippocampal formation) PMID:17404223; IMP (occurs in glutamatergic synapse; occurs in hippocampal formation) PMID:17404223
- Dbnl (drebrin-like): enables, IDA (occurs in glutamatergic synapse; occurs in hippocampal formation) PMID:18829961; IMP (occurs in glutamatergic synapse; occurs in hippocampal formation) PMID:18829961
- LOC102552318 (actin-like): enables, IBA
